Compound: WAY-333224
Species: Homo sapiens
Database: Probes & Drugs

Targets (5):
- KDM4E (lysine demethylase 4E): biochemical pActivity 4.55
- ALDH1A1 (aldehyde dehydrogenase 1 family member A1): biochemical pActivity 4.4
- AMPC: biochemical pActivity 4.95
- HSD17B10 (hydroxysteroid 17-beta dehydrogenase 10): biochemical pActivity 4.5
- TSHR (thyroid stimulating hormone receptor): biochemical pActivity 4.4
